Organism: Mus musculus
Source: MSigDB 2026.2.Mm, GO biological process

Members (20):
Atg7, Bnip3, Cat, Cav1, Col1a1, Cyp1a1, Epo, Fas, Foxo1, Hdac1, Kcna5, Mapt, Mmp2, mt-Atp6, mt-Cytb, Napa, Nox1, Polb, Slc7a5, Sod2

Gene set: GOBP_RESPONSE_TO_HYPEROXIA
response to hyperoxia
Exact source: GO:0055093
